Compound: WAY-310790
Species: Homo sapiens
Database: Probes & Drugs

Targets (13):
- GAA (alpha glucosidase): biochemical pActivity 4.55
- ALOX12 (arachidonate 12-lipoxygenase, 12S type): biochemical pActivity 5.0
- ALDH1A1 (aldehyde dehydrogenase 1 family member A1): biochemical pActivity 4.4
- FFP: biochemical pActivity 4.1
- ALOX15 (arachidonate 15-lipoxygenase): biochemical pActivity 4.9
- TGR: biochemical pActivity 4.7
- NPSR1 (neuropeptide S receptor 1): biochemical pActivity 5.0
- MAPT (microtubule associated protein tau): biochemical pActivity 4.55
- KDM4E (lysine demethylase 4E): biochemical pActivity 4.4
- FBXO3 (F-box protein 3): biochemical pActivity 4.75
- FTL (ferritin light chain): biochemical pActivity 4.7
- HSD17B10 (hydroxysteroid 17-beta dehydrogenase 10): biochemical pActivity 4.6
- MAPK1 (mitogen-activated protein kinase 1): biochemical pActivity 4.4
